cold acclimation
Gallus gallus, Gene Ontology annotations

Any process that increases freezing tolerance of an organism in response to low, nonfreezing temperatures.

Identifier: GO:0009631
Parent terms: is a response to cold
Aspect: biological process
Evidence codes: IEA electronic annotation

Genes annotated directly (2):
- A0A8V0YN14: involved in, IEA
- APPL2 (adaptor protein, phosphotyrosine interacting with PH domain and leucine zipper 2): involved in, IEA
